# G protein-coupled olfactory receptor activity

Organism: Gallus gallus
Source: Gene Ontology annotations
Aspect: molecular function
Evidence codes: IEA electronic annotation

Combining with an odorant and transmitting the signal across the membrane by activating an associated G-protein; promotes the exchange of GDP for GTP on the alpha subunit of a heterotrimeric G-protein complex.

Genes annotated directly (1):
- LOC419080 (olfactory receptor 51G2-like): enables, IEA

Identifier: GO:0038022
Synonyms: G-protein coupled odorant receptor activity; G-protein coupled olfactory receptor activity; olfactory receptor activity, G-protein coupled
Parent terms: is a G protein-coupled receptor activity; is a olfactory receptor activity
